Organism: Mus musculus
Source: singleCellBase
Tissue: Intestine

Markers, PMID 31848709 (5):
Col1a2 Cd44 Twist1 Anxa2 Vim

Cell type: Mesenchymal cells, Intestine
Papers: Macrophage-tumor cell interaction promotes ATRT progression and chemoresistance
